Organism: Escherichia coli K-12
Source: Gene Ontology annotations
Aspect: biological process
Evidence codes: IEA electronic annotation; IMP mutant phenotype

Genes annotated directly (2):
- clpP (ATP-dependent Clp protease proteolytic subunit): involved in, IMP PMID:9573050
- hslU (ATPase component of the HslVU protease): involved in, IEA

GO term: proteasomal protein catabolic process
The chemical reactions and pathways resulting in the breakdown of a protein or peptide by hydrolysis of its peptide bonds that is mediated by the proteasome.
Identifier: GO:0010498
Synonyms: proteasome-mediated protein catabolic process; proteasome-mediated protein catabolism
Parent terms: is a protein catabolic process
